Set: histone h4-k16 acetylation
Species: Homo sapiens
Database: Harmonizome dataset GO Biological Process Annotations 2015
Description: The modification of histone H4 by the addition of an acetyl group to a lysine residue at position 16 of the histone. (Gene Ontology, GO_0043984)
Link: http://amigo.geneontology.org/amigo/term/GO:0043984
Set type: biological process

Genes (19):
JADE2, KANSL2, MSL2, MEAF6, KANSL1, MCRS1, JADE3, HCFC1, ING4, KMT2A, KANSL3, MSL1, MSL3, KAT8, OGT, WDR5, KAT7, PHF20, JADE1
